# decreased glutamate import during vegetative growth

Organism: Schizosaccharomyces pombe
Source: PomBase single-locus phenotype annotations

A cellular process phenotype observed in the vegetative growth phase of the life cycle in which the import of glutamate into the cell occurs to a lower extent than normal in the vegetative growth phase of the life cycle.

Genes whose perturbation gives this phenotype (3):
- avt5 (vacuolar amino acid transmembrane transporter Avt5): avt5delta (deletion, Substance quantification) PMID:20388511
- pho1 (extracellular acid phosphatase Pho1): pho1-118 (unknown, Enzyme assay data) PMID:3447747
- shr3 (chaperone protein Shr3): shr3delta (deletion, cell growth assay) PMID:11069779

Identifier: FYPO:0001060
Synonyms: decreased glutamate import into cell during vegetative growth; decreased glutamate uptake during vegetative growth; decreased L-glutamate import across plasma membrane during vegetative growth; decreased L-glutamate import during vegetative growth; reduced glutamate import during vegetative growth
Parent terms: is a abnormal glutamate import during vegetative growth; is a decreased amino acid import during vegetative growth; is a decreased glutamate import
